PMC4123742 F7
Homo sapiens, Enrichr library PFOCR Pathways 2023

Study: PMC4123742
Set type: genes read from a pathway figure of a published paper
Resource: https://pfocr.wikipathways.org/

Genes (23):
- ATR (ATR checkpoint kinase)
- BLM (BLM RecQ like helicase)
- BRCA1 (BRCA1 DNA repair associated)
- BRCA2 (BRCA2 DNA repair associated)
- BRIP1 (BRCA1 interacting DNA helicase 1)
- EME1 (essential meiotic structure-specific endonuclease 1)
- ERCC1 (ERCC excision repair 1, endonuclease non-catalytic subunit)
- FAAP20 (FA core complex associated protein 20)
- FAAP24 (FA core complex associated protein 24)
- FAN1 (FANCD2 and FANCI associated nuclease 1)
- FANCB (FA complementation group B)
- FANCD2 (FA complementation group D2)
- FANCI (FA complementation group I)
- FANCL (FA complementation group L)
- FANCM (FA complementation group M)
- MRE11 (MRE11 double strand break repair nuclease)
- MUS81 (MUS81 structure-specific endonuclease subunit)
- PALB2 (partner and localizer of BRCA2)
- RAD50 (RAD50 double strand break repair protein)
- RAD51 (RAD51 recombinase)
- RAD51C (RAD51 paralog C)
- RNF8 (ring finger protein 8)
- SLX4 (SLX4 structure-specific endonuclease subunit)
